Organism: Sus scrofa
Source: Gene Ontology annotations
Aspect: biological process
Evidence codes: IEA electronic annotation

Genes annotated directly (1):
- TLR9 (toll like receptor 9): involved in, IEA

GO term: positive regulation of intestinal epithelial cell development
Any process that activates or increases the frequency, rate or extent of intestinal epithelial cell development.
Identifier: GO:1905300
Synonyms: up regulation of intestinal epithelial cell development; up-regulation of intestinal epithelial cell development; upregulation of intestinal epithelial cell development
Parent terms: is a positive regulation of cell development; is a positive regulation of multicellular organismal process; is a regulation of intestinal epithelial cell development
Regulates: positively regulates intestinal epithelial cell development
